# carbetapentane

Organism: Homo sapiens
Source: DSigDB
Evidence: ChEMBL activity

Targets (2):
- CYP2D6 (cytochrome P450 family 2 subfamily D member 6 (gene/pseudogene)): AC50 10000.0 nM; Potency 10000.0 nM
- EHMT2 (euchromatic histone lysine methyltransferase 2): Potency 29934.9 nM
